Organism: Homo sapiens
Source: Enrichr library CellMarker Augmented 2021
Set type: marker genes of a cell type
Resource: http://biocc.hrbmu.edu.cn/CellMarker/

Genes (99):
ADCK1, AGL, AIMP1, AIRIM, AKAP12, ARLN, ARPC3, ATP1B3, BCAT1, BTF3L4, CACHD1, CBX3, CCT5, CCT6A, CFLAR, CHCHD4, CNIH4, COX7B2, CPNE3, CPOX, DAPK1, DEMA1, DENR, DNAJC25, DSP,
EGFLAM, EIF2S2, F2R, FA2H, FBXO22, GDE1, GDPD1, GJA1, GLUD1, GUF1, GULP1, HAVCR1, HDDC2, HPGD, IBTK, IPO5, KLF3, KLF4, KLF8, LAMA1, LDHA, LDHB, LRPPRC, LSM3, LSM5,
LYPLA1, MBNL3, MREG, MRPL1, MRPL27, MRPS17, MRS2, MTFMT, MTIF2, NDC80, NDUFB3, OLR1, PDCL2, PET117, PIN4, PPP2R5A, PRIM1, PROM1, PSMA1, PSMC6, PUM1, RBIS, RELL1, RPL11, RPL17,
RPL21, RPL22, RPL23, RPL34, RPL39, RPL39L, RPL7, RPS27A, RRM1, S100A11, SDHD, SERBP1, SLC35B3, SLCO4C1, SSBP1, TMEM33, TSLIG1, TSPAN6, TXN, TXNDC12, UQCRB, UQCRH, WEE1, YIPF4

Set: Morula Cell (Blastomere):Embryo
